# anatomical structure morphogenesis

Organism: Xenopus laevis
Source: Gene Ontology annotations
Aspect: biological process
Further genes annotated only to more specific terms: 310
Evidence codes: IEA electronic annotation; ISS sequence or structural similarity

The process in which anatomical structures are generated and organized. Morphogenesis pertains to the creation of form.

Genes annotated directly (1):
- lhx1.L (LIM homeobox 1 L homeolog): acts upstream of or within, ISS; IEA

Genes annotated directly: acts upstream of or within, IEA (36):
cd44.L cd44.S cdc42.L cdc42.S col18a1.L col18a1.S fat2.L fgf3.L fscn2.L fscn2.S fzd3.L fzd3.S ilk.S klhl12.L klhl12.S lhx1.S lrp5.L mmp14.L nphp3.L pax3.L pax3.S pax6.L pax6.S plxna2.L plxna2.S
plxnd1.L plxnd1.S rab23.S tbx1.L tbx1.S tgfb2.L tgfb2.S vegt.L vegt.S wnt3a.L zfpm2.L

Identifier: GO:0009653
Synonyms: anatomical structure organization; morphogenesis
Parent terms: is a developmental process; part of anatomical structure development
Child terms with annotated genes: cell morphogenesis (45); morphogenesis of a branching structure (8); lens morphogenesis in camera-type eye (2); heart valve morphogenesis (2); cardiac chamber morphogenesis (2); establishment of tissue polarity (8); foregut morphogenesis (4); hindgut morphogenesis (5); post-embryonic animal morphogenesis (1); animal organ morphogenesis (97); body morphogenesis (5); central nervous system morphogenesis (2); hindbrain morphogenesis (2); cerebellum morphogenesis (2); cranial nerve morphogenesis (3); cerebellar Purkinje cell layer morphogenesis (2); cerebellar cortex morphogenesis (2); appendage morphogenesis (14); tube morphogenesis (77); post-anal tail morphogenesis (5); anatomical structure arrangement (3); embryonic morphogenesis (136); anatomical structure formation involved in morphogenesis (171); tissue morphogenesis (110); cell projection morphogenesis (34); retina morphogenesis in camera-type eye (7); head morphogenesis (5); developmental growth involved in morphogenesis (18); retina vasculature morphogenesis in camera-type eye (1); cerebellum vasculature morphogenesis (1); trabecula morphogenesis (1); renal system vasculature morphogenesis (1); kidney vasculature morphogenesis (1); ectodermal placode morphogenesis (6); nephron morphogenesis (13); comma-shaped body morphogenesis (1); S-shaped body morphogenesis (1); glomerulus morphogenesis (1)
